# lung (part 2 of 5)

Organism: Sus scrofa
Source: TISSUES (Jensen lab), experiments channel; confidence from 1 to 5
Aspect: BrendaTissueOBO

One of the usually paired compound saccular thoracic organs that constitute the basic respiratory organ of air-breathing vertebrates.

Genes annotated directly: confidence 0, Aarhus; FAANG, continued:
PCDHGA6 PDCD2L PDE8B PDLIM4 PER2 PEX12 PGBD1 PHLDB3 PHOSPHO2 PIGL PIK3CB PKP2 PLA2G6 PLEKHG6 PLXNA2 POC1A POC5 PODNL1 PODXL2 POLD1 POLM POLR3H POMC PPARGC1B PPP1R1B
PRDM16 PRIMPOL PRPF40B PRXL2B PSMC3IP PSTK PTCD1 PTER PTGER2 PTPRN2 PURG RAB3A RAB42 RAD1 RASGRF2 REEP2 RMND5B RND1 RNF227 ROS1 RRP8 RWDD3 SACK1G SANBR SARS2
SAXO6 SBK1 SBSPON SCN1B SCUBE1 SDR16C5 SERGEF SERTM1 SETD4 SFMBT1 SFR1 SH3TC1 SHANK2 SHCBP1 SHF SHH SHROOM1 SIRT4 SIX4 SLAMF1 SLAMF8 SLC16A3 SLC25A19 SLC27A6 SLC2A6
SLC35D1 SLC35D2 SLC35F2 SLC46A1 SLC4A5 SLC5A1 SLC67A2 SLCO4C1 SLF1 SLN SMTNL2 SNAP47 SNAPC5 SNCAIP SOX5 SPATA7 SPIDR SPINK5 SPIRE2 SPSB2 SULT2B1 SYTL3 TCAIM TCEANC2 TCF19
TDP1 TECPR2 TECTA TEDC2 TEFM TEKT1 TEKT3 THAP6 TIMELESS TJAP1 TMC4 TMCO4 TMEM126A TMEM220 TMEM236 TMEM38A TMEM53 TMEM54 TMEM71 TMEM79 TMPRSS6 TNFSF9 TNK1 TONSL TRIM36
TRMT11 TRMU TRPT1 TSGA10 TSNAXIP1 TSPAN5 TTLL9 TWNK TYW1 UBIAD1 UCHL1 ULK4 URGCP USP31 USP43 VNN3 VPS9D1 VSNL1 VWA8 WDR83 WDR90 WDR93 WFIKKN2 WNT16 WNT7B
XDH XKR8 YEATS4 YME1L1 YOD1 ZBTB32 ZBTB49 ZC2HC1C ZC3HAV1L ZDHHC13 ZFP42 ZNF114 ZNF133 ZNF135 ZNF175 ZNF213 ZNF274 ZNF317 ZNF341 ZNF382 ZNF396 ZNF461 ZNF484 ZNF526 ZNF566
ZNF575 ZNF584 ZNF668 ZNF704 ZNF84 ZNF879 ZSCAN20 ZSCAN4 ZSWIM1 ZSWIM4

Genes annotated directly: confidence 1, Aarhus; Array; 1 more (2115):
A0A5G2QDW9_PIG, A0A5G2QE41_PIG, A0A5G2RHI4_PIG, AAGAB, AAK1, AAR2, AARS1, ABCA1, ABCB1, ABCB10, ABCB8, ABCC1, ABCC5, ABCF3, ABHD13, ABHD4, ABHD5, ABHD6, ABITRAM, ABRAXAS2, ACAA2, ACACA, ACADSB, ACADVL, ACBD5,
ACER3, ACKR3, ACLY, ACO1, ACP6, ACSL3, ACSS1, ACTL6A, ACTR1B, ACTR3B, ACTR8, ACVR1B, ACY1, ADAMTS10, ADAMTS15, ADAMTS2, ADAP2, ADAR, ADARB1, ADCY4, ADCY5, ADCY9, ADGB, ADGRA3, ADGRD1,
ADIPOR2, ADK, ADNP2, ADO, ADORA3, ADPGK, ADRA1A, ADSL, AEBP2, AFF4, AFTPH, AGA, AGAP1, AGK, AGO1, AGO2, AGO4, AGPAT5, AGTR1, AHCTF1, AHCY, AHR, AIFM2, AIG1, AKAP11,
AKAP9, AKR7A2, ALDH18A1, ALDH1L2, ALDH6A1, ALG10, ALG3, ALKBH6, ALOX5, AMZ2, ANAPC5, ANAPC7, ANGPT1, ANK3, ANKFY1, ANKRD1, ANKRD27, ANKRD40, ANKRD49, ANKS1A, ANO10, ANPEP, AP1B1, AP2A1, AP3S2,
APMAP, APOBEC3B, APPBP2, APPL2, AQP4, ARAP2, AREL1, ARF5, ARFGEF1, ARFIP1, ARG2, ARHGAP12, ARHGAP15, ARHGAP18, ARHGAP20, ARHGAP21, ARHGAP25, ARHGAP32, ARHGEF1, ARHGEF15, ARHGEF17, ARHGEF3, ARID1B, ARID4A, ARID4B,
ARID5B, ARIH2, ARL6IP5, ARMC1, ARMH3, ASAP1, ASAP2, ASB3, ASB6, ASCC1, ASCC3, ASH2L, ASPDH, ASPH, ASXL1, ASXL2, ATAD2, ATE1, ATF2, ATF7, ATG13, ATG7, ATG9A, ATL2, ATL3,
ATOH8, ATOSA, ATP10D, ATP6V0A2, ATP6V1C1, ATP6V1D, ATP8B2, ATP9A, ATP9B, ATRN, ATXN7, ATXN7L3, AUH, AVPI1, AXIN2, AZI2, B3GNT5, B4GALNT2, B4GALT5, B4GAT1, BABAM2, BACE1, BACH1, BAG3, BAIAP2,
BAIAP2L1, BAZ1A, BAZ2A, BBS4, BCAT1, BCAT2, BCKDK, BCL2L13, BCL6, BCL6B, BCL9, BCL9L, BCR, BDP1, BFAR, BHLHE40, BHLHE41, BICD2, BICRAL, BIN1, BLNK, BLOC1S2, BLTP1, BLZF1, BMI1,
BMP2K, BMP5, BMP6, BMS1, BNIP2, BOC, BOD1L1, BPNT1, BRD10, BRD3, BRD4, BROX, BRPF1, BSCL2, BSDC1, BST1, BTBD1, BTBD9, BTC, BTG3, BTRC, BUD13, C11orf54, C12H17orf75, C12orf29,
C12orf4, C18orf25, C1orf198, C1orf21, C1orf210, C1orf74, C1QTNF2, C1QTNF7, C20orf194, C5orf24, C6orf89, C8orf37, C8orf82, C9orf72, CA13, CAB39L, CABIN1, CACNA2D1, CAMK1, CAMK2D, CAMK2G, CAMKK2, CAMSAP2, CAMTA2, CAPN15,
CAPN3, CAPN5, CAPN7, CARM1, CARMIL1, CASD1, CASP3, CASS4, CASTOR1, CASZ1, CBX4, CCBE1, CCDC146, CCDC149, CCDC170, CCDC43, CCDC50, CCDC6, CCDC69, CCDC71, CCDC80, CCDC82, CCDC88A, CCDC88C, CCDC90B,
CCDC93, CCHCR1, CCNC, CCNDBP1, CCNG2, CCNH, CCNK, CCR1, CCR5, CCRL2, CD1D, CD200, CD200R1, CD22, CD300LG, CD302, CD38, CD3E, CD3G, CD55, CD69, CD72, CD79A, CD83, CD8A,
CDC14A, CDC25B, CDC26, CDC42BPA, CDC42BPB, CDC5L, CDCA7L, CDH6, CDHR3, CDK12, CDK13, CDK14, CDK18, CDK19, CDK5RAP2, CDK5RAP3, CDK6, CDK8, CDKAL1, CDKL2, CDKN2AIP, CDKN2C, CDS1, CDYL, CEBPG,
CEBPZ, CELSR1, CENPC, CEP164, CEP350, CEP68, CERS5, CFAP300, CFAP44, CFAP70, CFAP97, CFTR, CGNL1, CH25H, CHD1L, CHD2, CHD6, CHD8, CHMP2B, CHORDC1, CHPF2, CHST10, CHST15, CHST2, CHST3,
CHSY1, CHUK, CHURC1, CIAPIN1, CIDEB, CIDEC, CISH, CIZ1, CLASP2, CLCC1, CLCN3, CLDN1, CLDN4, CLEC16A, CLEC7A, CLK2, CLN6, CLPX, CMAH, CMIP, CMPK1, CNNM3, CNOT11, CNOT2, CNOT3,
CNOT4, CNOT9, CNPPD1, CNRIP1, COBLL1, COG1, COG2, COG5, COG6, COG7, COG8, COL14A1, COL18A1, COL8A1, COMMD1, COMMD2, COPG2, COPS3, COPS5, COQ2, COQ4, COQ5, COQ6, COQ9, CORO1C,
CPE, CPEB2, CPEB4, CPNE1, CPSF6, CRADD, CRAMP1, CRAT, CRBN, CREB1, CREBBP, CREBRF, CREM, CRTC2, CRYZL1, CSGALNACT2, CSPP1, CSRP2, CSTF1, CSTF3, CTIF, CTTNBP2NL, CUEDC2, CUL2, CUX1,
CWC22, CWF19L1, CWF19L2, CXADR, CXCL9, CXXC1, CYB5R1, CYP1A1, CYP2U1, CYRIA, CYTH2, CYTH4, DAB2IP, DACH1, DBT, DCAF1, DCAF12, DCAF6, DCHS1, DCTD, DCTN5, DCUN1D3, DCUN1D5, DDAH1, DDHD1,
DDHD2, DDX1, DDX18, DDX20, DDX21, DDX42, DDX50, DDX54, DEDD, DEF8, DELE1, DENND10, DENND3, DENND4A, DENND4C, DENND6A, DERL3, DESI1, DESI2, DET1, DFFA, DGCR8, DGKD, DHFR, DHRS7,
DHX16, DHX32, DICER1, DIP2B, DIP2C, DIPK1B, DIPK2A, DIXDC1, DLAT, DLGAP4, DLL1, DLL4, DLST, DMXL2, DNAH9, DNAI3, DNAJA4, DNAJB2, DNAJB9, DNAJC1, DNAJC10, DNAJC13, DNAJC8, DNTTIP2, DOCK1,
DOCK2, DOCK4, DONSON, DOP1A, DPAGT1, DPCD, DPEP2, DPF2, DPP8, DPY19L3, DPYD, DRAM2, DRG1, DSG2, DST, DTD1, DTNBP1, DTX3L, DUOX2, DUSP11, DXO, DYNC1LI1, DYRK1B, DYRK3, DYSF,
DZIP1, E2F4, EAPP, EBAG9, ECH1, ECHDC1, ECI2, ECPAS, EDC3, EDEM3, EDN1, EDNRA, EDRF1, EEIG2, EFCAB14, EFL1, EGFL8, EGLN1, EHBP1, EHHADH, EHMT2, EIF2AK3, EIF2B1, EIF2B5, EIF2S1,
EIF4A3, EIF4E, EIF4ENIF1, EIF5B, ELF2, ELMO2, ELOA, ELOVL1, ELP2, EMC1, EMG1, EML4, ENAH, ENOPH1, ENPEP, ENPP5, ENTPD4, ENTREP1, EOGT, EP300, EP400, EPB41L1, EPC1, EPC2, EPDR1,
EPHB4, EPHX2, EPS8, ERAL1, ERC1, ERCC6L2, ERI3, ERLEC1, ERLIN2, ERMP1, ERO1A, ERO1B, ESCO1, ESF1, ESS2, ESYT1, ETFDH, ETV1, ETV3, EXOC5, EXOC6B, EXOC7, EXOSC10, EXOSC4, EXOSC8,
EXOSC9, EXPH5, EXTL3, EYA3, EZH1, F1RJS7_PIG, F1RW79_PIG, F1S0K0_PIG, F1SCQ0_PIG, F1SDC8_PIG, F1SF13_PIG, FAABTP, FAF1, FAIM2, FAM102A, FAM114A1, FAM114A2, FAM117B, FAM120B, FAM135A, FAM13A, FAM149A, FAM168A, FAM174B, FAM204A,
FAM20B, FAM76A, FAM8A1, FAR1, FARP1, FARSB, FAS, FBH1, FBP1, FBXL19, FBXL4, FBXO11, FBXO28, FBXO3, FBXO30, FBXO42, FBXO7, FBXO8, FBXW11, FBXW4, FBXW5, FCGR2B, FCHO2, FCHSD2, FCN1,
FEN1, FEZ2, FGD3, FGD4, FGD5, FGF2, FGFR1OP2, FHL5, FITM2, FKBP10, FKBP15, FLRT2, FMNL2, FMO3, FNBP1, FNDC3A, FOLR2, FOXN2, FOXP4, FRMD6, FUCA2, FUT1, FUT2, FYB1, FYTTD1,
FZD6, FZD7, GAB2, GADD45B, GAK, GALK2, GALNS, GALNT10, GALNT11, GALNT2, GALNT7, GALT, GAMT, GAPVD1, GARRE1, GART, GAS7, GASK1B, GATA3, GATA5, GATA6, GATAD1, GBA2, GBF1, GCLC,
GCN1, GDAP2, GEMIN5, GET1, GFM1, GGA1, GGCX, GGNBP2, GGT7, GHITM, GHR, GIGYF2, GIT1, GIT2, GLB1L, GLCCI1, GLCE, GLIPR1, GLIPR2, GLIS2, GLO1, GLRX5, GLS, GLYR1, GMCL1,
GNA12, GNA14, GNAI1, GNB2, GNB5, GNPTAB, GNPTG, GOLGA3, GOLGA4, GOLGB1, GOLM2, GOLT1B, GOPC, GORASP1, GOSR2, GPAA1, GPANK1, GPATCH2L, GPD2, GPHN, GPR137B, GPR155, GPR183, GPX2, GPX8,
GRAMD1A, GREM1, GRIFIN, GRK5, GRSF1, GSK3A, GSR, GTF2A1, GTF2B, GTF2E2, GTF3C3, GTF3C5, GTPBP1, GUCD1, GULP1, GYS1, GZMB, HABP4, HACE1, HBS1L, HCFC1R1, HCFC2, HDAC2, HDAC7, HDDC3,
HEATR1, HEATR5A, HEATR5B, HECTD1, HECTD3, HELZ, HERC2, HEYL, HGSNAT, HIP1R, HIRA, HIVEP1, HIVEP2, HLCS, HLF, HLTF, HNF1B, HOXA5, HPS3, HRH4, HS1BP3, HS2ST1, HSD17B4, HSDL2, HSF2BP,
HSPA13, HSPB8, HSPG2, HSPH1, HVCN1, HYCC1, HYCC2, HYI, I3L9Z6_PIG, I3LKY7_PIG, I3LLG5_PIG, I3LN83_PIG, IAH1, IARS1, IARS2, IBTK, ICE1, ICMT, IDE, IDH3A, IDH3B, IDO1, IFI44, IFT122, IFT172,
IFT43, IFT46, IFT52, IFT88, IGF2BP2, IGF2R, IKBKB, IKZF5, IL17B, IL1R1, ING3, ING4, INO80, INPP4A, INPP5A, INPP5B, INPP5D, INPP5F, INPPL1, INTS12, INTS14, INTS3, INTS6, INTS8, INTS9,
INVS, IP6K1, IPO11, IPO8, IPO9, IQCE, IQSEC1, IRAG2, IRAK4, IRF3, ISLR, ITGA10, ITGA6, ITGB5, ITGB6, ITK, ITPK1, ITPRIP, ITSN1, ITSN2, IVD, JADE2, JAG1, JAG2, JAK2,
JAM3, JARID2, JAZF1, JMJD8, JPH1, JPT2, K7GSB8_PIG, KANK1, KANSL1, KANSL2, KAT14, KAT6A, KAT6B, KAT7, KAT8, KATNA1, KATNAL1, KATNIP, KCNJ15, KCNMB1, KCTD2, KCTD20, KCTD9, KDM1A, KDM3A,
KDM5A, KDM5B, KDM7A, KHDC4, KHNYN, KIAA0754, KIF13B, KIF16B, KIF1B, KIF21B, KIF3C, KIF7, KIFAP3, KIRREL1, KIZ, KLF7, KLF9, KLHDC3, KLHL18, KLHL2, KLHL42, KLHL5, KMT2C, KMT2D, KPNA3,
KRAS, KYAT3, LACC1, LAMA3, LARP4, LARP4B, LATS1, LDB1, LDLRAP1, LEF1, LEMD3, LEO1, LGI3, LHB-2, LHPP, LIAS, LIG3, LIMK2, LIN52, LIN54, LIN7C, LIPG, LMAN1, LMF2, LOC100152536,
LOC100152566, LOC100154179, LOC100510975, LOC100511937, LOC100513346, LOC100515643, LOC100517129, LOC100520329, LOC100522401, LOC100523244, LOC100525350, LOC100622590, LOC100622780, LOC100626318, LOC100738642, LOC102158693, LOC102159861, LOC102167001, LONP2, LOX, LPGAT1, LPP, LRBA, LRCH3, LRCH4,
LRIG1, LRIG3, LRP11, LRPPRC, LRRC1, LRRC41, LRRC57, LRRC58, LRRC8A, LRRC8C, LRRFIP1, LRRK1, LRRK2, LSG1, LTBP1, LTN1, LUC7L, LYN, LZTFL1, LZTS2, MAD2L1, MADD, MAGI3, MAK16, MALT1,
MAN1A1, MAN2A2, MANBA, MAP1B, MAP2, MAP2K4, MAP3K1, MAP3K2, MAP3K20, MAP4K3, MAP4K4, MAPK6, MAPKAPK2, MAPKAPK3, MAPKAPK5, MARCHF5, MARCHF6, MATN2, MATN4, MAVS, MBD6, MBNL2, MBTD1, MBTPS1, MCCC2,
MCM3AP, MCM4, MCMBP, MCOLN2, MCU, MCUR1, MDM2, MDM4, ME2, ME3, MECOM, MED1, MED15, MED17, MED27, MED9, MEOX2, MERTK, METAP1, METAP2, METTL3, METTL6, METTL9, MFAP2, MFAP3,
MFNG, MFSD11, MFSD6, MGAT4A, MGMT, MGRN1, MIA3, MICAL3, MICU1, MIER1, MIER3, MINDY1, MINPP1, MIOS, MIS18BP1, MKKS, MKNK1, MKRN1, MLH1, MLXIP, MMD, MMP15, MMRN1, MMS19, MMUT,
MNDA, MOB1B, MON2, MORC2, MORC3, MORN4, MOV10, MPDU1, MPDZ, MPP7, MPPED2, MRAS, MRPL1, MRPL18, MRPL38, MRPL39, MRPL47, MRPL48, MRPL49, MRPL52, MRPS22, MRRF, MRTFA, MRTFB, MSH4,
MSL1, MSL2, MTA3, MTARC1, MTERF3, MTF1, MTF2, MTFR1L, MTHFD1, MTHFR, MTIF2, MTMR10, MTMR2, MTMR3, MTO1, MTR, MTREX, MTSS1, MTSS2, MX1, MXD1, MXI1, MYCBP2, MYNN, MYO10,
MYO1E, MYO5A, MYO6, MYRIP, MYSM1, N4BP1, N4BP2, NAA15, NABP1, NABP2, NAMPT, NAV1, NAXE, NBEAL1, NBEAL2, NBN, NCBP1, NCBP3, NCEH1, NCF1, NCK1, NCKAP5, NCKAP5L, NCOA5, NCOR2,
NCS1, NDRG1, NDST2, NDUFV3, NECTIN3, NEDD1, NEDD4, NEDD9, NEK1, NEK4, NEK7, NEK9, NEMF, NFATC2, NFKBIL1, NFKBIZ, NFS1, NFX1, NFYB, NGLY1, NHEJ1, NHLRC2, NIFK, NIN, NIPAL3,
NIPBL, NIPSNAP1, NIPSNAP3A, NKAPD1, NMD3, NME1, NME6, NME7, NMT1, NNAT, NNT, NOL11, NOL4L, NOM1, NOS2, NOTCH4, NOVA2, NPC1, NPEPL1, NPR2, NQO2, NRBF2, NRDC, NRF1, NRROS,
NSD2, NSF, NSFL1C, NSL1, NSUN2, NT5DC1, NTAQ1, NUAK1, NUBP1, NUP133, NUP153, NUP155, NUP205, NUP210, NUP214, NUP54, NUP62, NUP85, NUP98, NUS1, NXF1, NXN, OAF, OBSL1, ODR4,
OGFRL1, OLFM1, OLR1, OPA1, ORC3, ORC4, ORMDL1, OSBPL1A, OSBPL6, OSMR, OSTM1, OTUD4, OTULIN, OXCT1, OXSR1, P2RX7, P2RY12, P2RY14, P3H2, PABPC4, PAFAH2, PAG1, PAK1, PALS1, PAN2,
PAN3, PANK2, PANK3, PAPOLG, PARD3B, PARD6B, PARD6G, PARG, PARN, PARP1, PARP14, PARP2, PARP3, PARP4, PARVB, PATZ1, PAXBP1, PBX3, PCBP4, PCCB, PCF11, PCIF1, PCLAF, PCM1, PCNA,
PCNX1, PCNX4, PCOLCE, PCSK6, PCSK7, PCYOX1, PCYT1A, PDCL, PDGFC, PDGFD, PDK1, PDLIM5, PDP1, PDPK1, PDPR, PDS5B, PDZD8, PDZRN3, PEAR1, PECR, PEDS1, PEMT, PES1, PEX11A, PEX5,
PFKFB3, PGAP6, PGM2, PHB1, PHC3, PHF12, PHF2, PHLDA1, PHLPP1, PHRF1, PHTF2, PI4K2A, PI4KA, PI4KB, PIAS3, PIGO, PIGR, PIGT, PIGU, PIH1D1, PIK3C2B, PIK3R5, PIM1, PINX1, PIP4P1,
PIP5K1A, PISD, PITPNM2, PITPNM3, PKD2, PKIA, PKP4, PLA1A, PLAC8, PLAGL1, PLAUR, PLBD2, PLCB1, PLCB2, PLCG1, PLCG2, PLCL1, PLD1, PLD2, PLEC, PLEKHA1, PLEKHA2, PLEKHA5, PLEKHA8, PLEKHF1,
PLEKHM1, PLIN2, PLPBP, PLPP2, PLS1, PLSCR4, PLTP, PLXNA1, PMEPA1, POFUT4, POGK, POGLUT1, POGZ, POLB, POLR2A, POLR2B, POLR2C, POLR2M, POLR3C, POLR3D, POLR3GL, POLR3K, POM121C, PPARD, PPCS,
PPFIBP1, PPHLN1, PPIE, PPIG, PPIL2, PPIL4, PPM1F, PPM1L, PPM1M, PPP1R15B, PPP1R16B, PPP1R7, PPP2R1B, PPP2R2A, PPP2R5C, PPP4R3A, PPTC7, PRCC, PREB, PREP, PREPL, PREX1, PREX2, PRICKLE2, PRKAB2,
PRKAG1, PRKCA, PRKCE, PRKCI, PRKD1, PROM1, PRPF3, PRPF39, PRPF40A, PRR14L, PRSS36, PRTFDC1, PRUNE1, PSIP1, PSMD1, PSMD12, PSME4, PSPC1, PTAR1, PTGES2, PTGIS, PTPN9, PTPRE, PTPRG, PUM3,
PUS1, PWWP3A, PYGO1, QDPR, R3HDM1, RAB11FIP2, RAB15, RAB22A, RAB27B, RAB29, RAB31, RAB35, RAB3D, RAB3GAP1, RAB3GAP2, RAB40B, RAB4A, RAB8B, RABEP1, RABGAP1L, RABGEF1, RABIF, RADIL, RAI14, RALGDS,
RANBP9, RANGAP1, RAPGEF1, RAPGEF2, RAPGEF4, RAPGEF5, RARS2, RASA3, RASAL2, RASGEF1B, RASGRP1, RASGRP3, RASIP1, RASSF2, RASSF8, RB1, RBAK, RBBP5, RBBP6, RBCK1, RBKS, RBL1, RBM17, RBM18, RBM26,
RBM47, RBM6, RBM7, RBM8A, RBP1, RBPJ, RBSN, RCBTB1, RCBTB2, RCC2, RCOR1, RCOR3, RDH11, RECK, REL, RELCH, REPS1, RER1, RERE, RERG, RETREG1, RETREG3, RETSAT, RFC3, RFC4,
RFX1, RGL1, RGL2, RGPD4, RGS1, RGS10, RHBDD1, RHBDF1, RHBDF2, RHOBTB1, RHOH, RHOQ, RIBC2, RIC1, RIC8B, RIDA, RIF1, RIN3, RIOK3, RIPK2, RIPK3, RIPOR2, RLF, RMDN1, RMP64,
RND3, RNF103, RNF111, RNF125, RNF141, RNF144B, RNF19A, RNF2, RNF40, RNGTT, ROBO4, ROCK2, RORA, RPA1, RPF2, RPP21, RPP30, RPP38, RPRD1B, RPS6KA1, RPS6KB1, RPS6KC1, RRAGC, RRP15, RSC1A1,
RSF1, RSPO2, RSPRY1, RTCB, RTF1, RTL6, RTN4RL1, RUBCNL, RUFY2, RUNX1T1, RUSC2, RUVBL1, RWDD4, RXRB, SAMD4B, SAMD8, SAMSN1, SAP130, SAP30BP, SART3, SAV1, SBNO1, SBNO2, SCAF11, SCAF4,
SCAF8, SCARA3, SCFD1, SCIMP, SCO1, SCRN2, SCRN3, SCYL2, SDE2, SDF2, SEC22C, SEC23A, SEC23B, SEC23IP, SEC24B, SEC24C, SEC24D, SECISBP2, SELL, SELP, SEMA3E, SEMA4D, SEMA6A, SEPTIN5, SERPINE2,
SESN1, SESN3, SETD2, SETD5, SETD7, SETX, SFRP1, SFXN3, SGCA, SGCE, SGMS1, SGPL1, SGPP1, SH2D3C, SH3BP2, SH3D19, SH3PXD2A, SH3RF1, SHC1, SHE, SHTN1, SIDT2, SIGIRR, SIGLEC5, SIK3,
SIKE1, SIN3A, SIPA1L1, SKIC2, SKIL, SLA2, SLAMF6, SLAMF7, SLC16A1, SLC16A5, SLC16A7, SLC16A9, SLC17A5, SLC18B1, SLC1A3, SLC22A17, SLC25A1, SLC25A12, SLC25A24, SLC25A28, SLC25A29, SLC25A36, SLC25A38, SLC25A44, SLC29A3,
SLC30A1, SLC30A5, SLC30A7, SLC33A2, SLC35A5, SLC35G1, SLC36A1, SLC37A4, SLC39A14, SLC39A9, SLC41A1, SLC43A2, SLC45A3, SLC49A4, SLC50A1, SLC60A1, SLC61A1, SLC66A3, SLC6A4, SLC6A6, SLC71A1, SLC8A1, SLC8B1, SLC9A1, SLCO3A1,
SLIT3, SLMAP, SLTM, SMAD2, SMAD3, SMAD9, SMAP1, SMARCA4, SMARCAD1, SMARCAL1, SMARCD1, SMC4, SMC6, SMG7, SMNDC1, SMPD4, SMPDL3B, SMU1, SMYD2, SNAP29, SNAPC3, SNRNP40, SNRNP48, SNRPA, SNRPG,
SNTB1, SNTB2, SNX13, SNX14, SNX19, SNX27, SNX30, SNX5, SNX7, SOCS4, SOCS5, SORBS1, SORBS2, SOS1, SOX13, SOX17, SP110, SP2, SPAG9, SPAST, SPATS2L, SPG7, SPHK1, SPNS1, SPNS2,
SPOCK3, SPOP, SPOPL, SPPL2A, SPPL3, SPRED2, SPRY4, SPRYD7, SPTLC1, SRBD1, SRC, SRCAP, SREK1IP1, SRGAP2, SRP54, SRP72, SRP9, SRPRB, SRSF7, SS18, SSBP1, SSH1, SSH3, SSPN, ST3GAL3,
ST7L, STAB1, STAG1, STAM, STAMBP, STAP1, STARD3, STAT5A, STAT5B, STBD1, STC1, STK10, STK24, STK3, STK35, STK38, STRADA, STRBP, STX16-NPEPL1, STX2, STX5, STXBP1, STXBP3, STYX, SUCLA2,
SUCO, SUDS3, SULF1, SULF2, SUOX, SUPT3H, SUPT6H, SUPT7L, SVEP1, SVIL, SYNE2, SYNGR1, SYNJ1, TACSTD2, TADA1, TADA2B, TADA3, TAF4, TAF5L, TAL1, TANC1, TANGO2, TAOK3, TAPBPL, TAPT1,
TASOR, TATDN2, TBC1D1, TBC1D10A, TBC1D13, TBC1D15, TBC1D22A, TBC1D23, TBC1D2B, TBC1D31, TBC1D9, TBCCD1, TBCD, TBL2, TCERG1, TCP11L2, TDG, TDP2, TDRD3, TEAD3, TEAD4, TENT5A, TEP1, TERF1, TERF2,
TESK1, TEX10, TEX264, TFEC, TFIP11, TFRC, TGFBRAP1, THAP5, THEMIS2, THRB, THUMPD3, TIA1, TIAL1, TIMCC, TIMM50, TIPARP, TIPRL, TJP2, TLCD3A, TLK1, TM2D2, TM2D3, TM6SF1, TM7SF3, TM9SF4,
TMBIM4, TMCC3, TMEM106A, TMEM106B, TMEM115, TMEM128, TMEM131L, TMEM141, TMEM154, TMEM165, TMEM170A, TMEM176B, TMEM184A, TMEM184B, TMEM184C, TMEM214, TMEM231, TMEM243, TMEM245, TMEM254, TMEM260, TMEM263, TMEM33, TMEM39A, TMEM41A,
TMEM63A, TMEM63B, TMEM70, TMEM87A, TMOD2, TMTC2, TMTC3, TMTC4, TMUB1, TMX1, TMX3, TNFAIP3, TNFRSF12A, TNKS, TNPO1, TNPO2, TNPO3, TNRC18, TOM1L1, TOMM34, TOR3A, TOX4, TP53BP2, TP53RK, TPCN1,
TPP2, TPRA1, TRAF3, TRAF3IP2, TRAM2, TRANK1, TRAPPC4, TRAPPC8, TRAT1, TRIM24, TRIM25, TRIM27, TRIM33, TRIM39, TRIM44, TRIM47, TRIO, TRIP11, TRMT10A, TRMT13, TRMT2A, TRMT6, TRPM7, TRRAP, TSC1,
TSC22D2, TSHZ1, TSKU, TSLIG3A, TSN, TSNAX, TSPAN9, TSTD2, TTC1, TTC13, TTC14, TTC28, TTC3, TTC39A, TTC7B, TTC9, TTC9C, TTL, TTLL1, TTLL4, TTYH3, TULP4, TUSC3, TVP23C, TWF1,
TWF2, TXN2, TXNDC11, TXNDC15, U2AF1L4, U2SURP, UACA, UBALD1, UBASH3B, UBE2W, UBE2Z, UBE3B, UBE3C, UBE4B, UBL7, UBLCP1, UBQLN4, UBR1, UBR2, UBR3, UBTF, UBXN2B, UCHL3, UFD1, UFL1,
UGDH, UGP2, UHMK1, UIMC1, ULK1, UMPS, UNC5B, UNK, UQCC2, UROS, USO1, USP10, USP12, USP15, USP3, USP30, USP34, USP38, USP4, USP54, USP6NL, USP8, USPL1, UST, UTP4,
UXS1, VAMP2, VAMP4, VASH1, VAV3, VCPIP1, VEZT, VHL, VIPR1, VIRMA, VKORC1L1, VLDLR, VMA12, VMP1, VPS13B, VPS13D, VPS33A, VPS37A, VPS39, VPS41, VPS53, VPS54, VPS8, VRK1, VSIG10,
VSTM4, VTA1, WAPL, WASF3, WASHC4, WASL, WBP11, WBP1L, WDFY3, WDR11, WDR12, WDR20, WDR26, WDR43, WDR47, WDR48, WDR70, WDR75, WDTC1, WFDC1, WFDC2, WHR1, WIPF2, WLS, WWC2,
WWP1, XPNPEP1, XPO1, XPO5, XPO6, XPO7, XPOT, XPR1, XRCC5, XRN1, XRN2, YIPF1, YLPM1, YPEL1, ZBP1, ZBTB10, ZBTB11, ZBTB16, ZBTB35, ZBTB41, ZBTB47, ZBTB7A, ZC3H14, ZC3H15, ZCCHC14,
ZCCHC2, ZDHHC16, ZDHHC18, ZEB1, ZFAND2B, ZFC3H1, ZFP30, ZFP64, ZFYVE1, ZFYVE21, ZFYVE9, ZHX1, ZKSCAN1, ZMIZ1, ZMIZ2, ZMPSTE24, ZMYM5, ZMYND10, ZMYND8, ZNF106, ZNF134, ZNF148, ZNF217, ZNF24, ZNF281,
ZNF292, ZNF318, ZNF326, ZNF329, ZNF365, ZNF384, ZNF423, ZNF445, ZNF507, ZNF512, ZNF609, ZRANB1, ZSWIM6, ZYG11B, ZZZ3

Genes annotated directly: confidence 2, Aarhus | confidence 1, Array; FAANG (210):
A0A5G2QKX6_PIG, AAMP, ABCA3, ACAT2, ACKR5, ACSL1, AFDN, AGPAT2, AKAP12, AKIRIN1, ALAS1, ANAPC13, ANKRD13A, AP2B1, ARGLU1, ARID1A, ARPIN, ATP6V0D1, BMPER, C2, C4A, CCL4, CCNL2, CD2AP, CDKN2B,
CFB, CHD4, CHMP5, CLDN3, CLSTN1, CNTF, CREBZF, CRYZ, CSF2RB, CXCL10, CYB561, CYP51A1, CYTIP, DCAF8, DUOXA2, EFNA1, EFNB2, EFTUD2, EHD1, EID1, ESAM, ESYT2, FAM53B, FBLN5, FBXL3,
FGFR1, FH, FNBP1L, FOXJ1, FURIN, FXYD5, GATC, GGA2, GOLM1, GPS2, GPSM3, GRAMD2A, HCK, HDAC5, HECA, HMGCS1, HS6ST1, HSF4, HYOU1, IFIT1, IFIT2, IL10RA, IL17RA, IL4R, IMMT,
IRF9, ITGA4, ITGAL, ITIH5, KCTD12, KIAA0040, KIAA0930, KLF13, LAMB1, LAMB2, LOC100521688, LOC100736566, LOC102161654, LRATD2, LSM6, MAN1C1, MAP3K3, MAP7D1, MAZ, MINK1, MMP14, MRPS26, MX2, MXD4, MYD88,
MYLIP, MYLK, NAA50, NAA60, NBL1, NCBP2, NCK2, NCKAP1L, NDUFB2, NECAP2, NELFE, NKX2-1, NPEPPS, NR2F1, NR3C1, NREP, NTN4, NUMA1, NUP50, NUTF2, ORMDL3, OTULINL, P4HA2, PARM1, PARVA,
PCDH1, PDAP1, PDLIM3, PEPD, PFKL, PFKP, PIK3IP1, PITPNA, PLXND1, PNP, PNPLA2, POP7, PPP6R1, PSEN1, PSMD3, PTDSS1, PTPN1, PTPN21, PTPRJ, RALA, RANBP3, RETREG2, REXO2, RNF170, ROCK1,
RSRC2, RTKN2, SCAMP3, SEC14L1, SEC61A1, SEC63, SELENON, SENP3, SERPINB1, SETD3, SH3BGRL2, SKAP2, SLC25A11, SLC25A4, SLC44A4, SLC49A3, SMAD7, SNRNP200, SNX1, SNX17, SOD3, SPP1, SRRT, STAT2, STK17A,
STRADB, SUPT4H1, SUPT5H, SVOPL, SZRD1, TARDBP, TCF25, TCN2, TF-2, TFAM, TGFBR1, THAP11, TMED4, TMEM127, TMEM167B, TMEM203, TMEM204, TMEM43, TMX4, TRIM8, TSPAN14, TSPYL1, TTC22, UBALD2, UBFD1,
VSIG2, WARS1, WBP1, YIPF2, ZBTB22, ZDHHC20, ZFAND5, ZNF664, ZNRF2, ZRANB2

Genes annotated directly: confidence 0, Array (791):
A0A286ZW56_PIG, A0A287AP59_PIG, A0A287AX26_PIG, A0A287B6P1_PIG, A0A287B8J8_PIG, A0A5G2QG23_PIG, A0A5G2QGQ9_PIG, A0A5G2QK97_PIG, A0A5G2QZ01_PIG, A0A5G2QZE0_PIG, A0A5G2R0J5_PIG, A0A5G2R693_PIG, A0A5G2R6Z1_PIG, A0A5G2RBJ3_PIG, A0A5G2RFA1_PIG, A0A5G2RGZ8_PIG, A1BG, ABAT, ABCB9, ABCC10, ABCG5, ABCG8, ABTB3, ACE2, ADAM22,
ADAMTS19, ADAMTSL1, ADAT1, ADCY1, ADD2, ADGRB2, ADGRB3, ADRA1B, AHSG, AK4, ALDH1L1, ALKBH4, ALOX15B, AMBP, AMELX, AMT, ANK1, ANKRD60, ANO4, ANO9, AQP9, ARHGAP36, ARHGEF39, ARHGEF5, ARK2C,
ART1, ASAH2, ASCL4, ASPNAT, ATG9B, ATL1, ATP10B, ATP4B, ATP6V1B1, ATP6V1G2, B3GNT4, BAIAP2L2, BARD1, BCL11A, BHLHA9, BPIFB2, BPIFB4, BRICD5, BTBD17, C11orf80, C14H22orf15, C1QL3, C1RL, C2orf72, C3orf18,
C8G, C9orf131, CA10, CA11, CA5B, CACNA1E, CACNA1I, CACNB2, CACNG6, CALY, CAPN6, CASR, CCDC148, CCDC33, CCDC60, CCDC74B, CCL17, CCR9, CCT8L2, CDC6, CDH22, CDKN1A, CDON, CELA2, CELSR3,
CENPE, CENPF, CHDH, CHEK1, CHRDL2, CHRNA3, CHRNA9, CKAP2L, CLDN17, CLDN7, CLEC19A, CLMN, CNDP1, CNGA2, CNIH3, CNTN3, CNTN4, CNTN5, CNTNAP5, COL8A2, COL9A2, COLEC10, COLGALT2, COX10, COXFA4L2,
CPEB1, CRACD, CRB2, CRNN, CRYBB3, CRYGN, CSF3, CSMD1, CSRNP3, CTCFL, CTNNA2, CTNNA3, CTRB2, CTRL, CTTNBP2, CXCL11, CYP21A1, CYP2D6, CYP2W1, CYSRT1, DAB1, DBNDD1, DBP, DDX4, DDX60,
DENND2C, DFFB, DIAPH3, DIO2, DISP2, DISP3, DLEU7, DLGAP2, DLK2, DMRTA2, DMRTB1, DNAJB3, DNHD1, DOK5, DPF1, DPF3, DPP6, DRAXIN, DRD2, DSG1, DUSP13B, DZIP3, EDAR, EFCAB6, EFR3B,
EME1, EMILIN3, EMX2, ENDOD1, ENGASE, ENTREP2, EPHB2, ERFE, ERI2, ESCO2-2, ESPNL, ESRRB, ESRRG, EXD3, EXO1, EXOG, EYA1, F12, F1RF63_PIG, F1RI37_PIG, F1RXJ3_PIG, F1RXJ8_PIG, F1S1H9_PIG, F1S6S2_PIG, F1S6W1_PIG,
F1S7L1_PIG, F1S975_PIG, F1SUX2_PIG, FA2H, FAM170B, FAM177B, FAM178B, FAM221B, FAM3B, FAM53C, FAM78B, FANCG, FBXO40, FCAMR, FCRLA, FDXACB1, FGF8, FGG, FIGLA, FLT3, FLYWCH1, FMN2, FNDC7, FOXB1, FOXD4,
FOXE3, FOXI2, FOXL1, FOXM1, FOXQ1, FREM2, FUT9, FZD10, GALNT16, GALNT5, GALNT9, GALP, GAREM2, GC, GCKR, GDAP1L1, GFRA4, GLI1, GLI2, GNB3, GNG14, GNRHR2, GP2, GPC6, GPR19,
GPR37, GPR39, GPR75, GPRIN1, GRAMD1B, GRAMD1C, GREB1L, GRIA1, GRID2, GRIK3, GRIN2A, GRIN2C, GRIN3A, GRK7, GRM7, GRP, H2AC1, HAND1, HAND2, HAS1, HAS2, HAX1, HCRT, HEPH, HMGA2,
HMX1, HMX2, HMX3, HNF1A, HOXC13, HPRT1, HS3ST3A1, HS6ST2, HS6ST3, HSD3B1, HSPA12A, HSPB9, IFNA1, IGF2BP1, IGSF1, IGSF11, IGSF9, IHH, IL12A, IL21R, IL22RA1, IL25, INHBA, INPP5J, INS,
INSYN2A, IQSEC3, IQUB, ISM2, ISX, ITGA11, ITGBL1, ITIH2, ITPRID1, IVL, IZUMO1, IZUMO2, K7GKB8_PIG, KASH5, KCNA1, KCND2, KCNG1, KCNG2, KCNG4, KCNIP1, KCNJ11, KCNJ3, KCNK15, KCNK17, KCNMB3,
KCNQ5, KCNU1, KCP, KIAA0408, KIF14, KIF15, KIF17, KIF24, KIF2C, KIF4A, KIF6, KL, KLF1, KLHDC7B, KLHL1, KLHL14, KLHL33, KLHL35, KLHL4, KRT10, KRT15, KRT25, KRT75, KY, LAMC3,
LAX1, LCN6, LDB3, LDLRAD1, LDLRAD2, LETM2, LHFPL1, LHFPL7, LHX2, LHX4, LINGO1, LIPM, LMTK1, LMX1A, LOC100152710, LOC100152940, LOC100153093, LOC100153094, LOC100153240, LOC100153340, LOC100153366, LOC100153719, LOC100154042, LOC100154182, LOC100154757,
LOC100154979, LOC100155138, LOC100156062, LOC100156766, LOC100157018, LOC100157785, LOC100157955, LOC100157987, LOC100158167, LOC100512174, LOC100512210, LOC100513259, LOC100513517, LOC100513868, LOC100513889, LOC100514860, LOC100516631, LOC100517649, LOC100518330, LOC100519473, LOC100520042, LOC100524156, LOC100524508, LOC100524855, LOC100525318,
LOC100622424, LOC100623999, LOC100624086, LOC100624131, LOC100625810, LOC100627167, LOC100736710, LOC100738739, LOC100739499, LOC110255217, LOC110258642, LOC110259001, LOC110259162, LOC396787, LPAR4, LRP2, LRP8, LRRC2, LRRC3C, LRRC4, LRRC43, LRRN2, LRRTM3, LRWD1, LSAMP,
LYPD1, MACROH2A2, MAGEB18, MAGI2, MANSC4, MAP6, MAP7D3, MAP9, MAPK4, MAST4, MATN1, MC3R, MCCD1, MDGA2, MED12L, MEGF11, MEIS2, MEOX1, MEPCE, MESP2, MINDY4, MIR100, MIR105-2, MIR124A-2, MIR1285,
MIR130B, MIR146B, MIR149, MIR181B-2, MIR181C, MIR187, MIR21, MIR212, MIR214, MIR218-1, MIR2411, MIR29C, MIR30D, MIR324, MIR34A, MIR362, MIR378-1, MIR429, MIR504, MIR505, MIR9-1, MIR95, MIR98, MIRLET7A-1, MMP24,
MMP7, MN1, MNX1, MROH6, MSH5, MSI1, MSX1, MTMR7, MYCN, MYO18B, MYT1L, NANOS1, NCCRP1, NDP, NEFM, NEIL3, NFYA, NGB, NGFR, NHLH2, NKX2-8, NKX3-1, NKX6-1, NLN, NLRC3,
NLRP7, NPTXR, NPW, NR1I2, NR5A1, NR5A2, NRG3, NRIP2, NRXN2, NTN5, NTNG1, OASL, OBP2B, OIP5, OLIG1, ONECUT2, OPRK1, OR10S1, OR4K2, OR51E2, OR6V1, ORAI2, OSBP2, OSBPL10, OTOS,
P2RX6, P2RY6, P4HA3, PABPN1L, PACSIN1, PAEP, PAK3, PAQR4, PCDH15, PCSK4, PDIA2, PDYN, PEBP4, PERM1, PFAS, PFKFB1, PHF10, PHYHIP, PHYHIPL, PIANP, PIF1, PIGV, PIGZ, PIN1, PITX3,
PKLR, PKP1, PLAG1, PLCD4, PLCH1, PLCH2, PLPP4, PLPPR1, PLXDC1, PM20D1, PNOC, PNPLA4, POLE, POLR1F, POLR2J, POPDC3, POU3F4, PPP2R2C, PRAP1, PRDM10, PRDM12, PRLR, PRND, PRPH, PRR19,
PRR35, PRSS16, PRSS56, PSD, PTCRA, PTH2, QPRT, QRFP, QRICH2, RAB26, RAD51AP1, RAD54B, RAP1GAP, RASGEF1A, RASSF10, REXO1, RGR, RGS17, RIMBP2, RIMKLA, RMI1, RNF151, RNF182, RP1L1, RUFY4,
RUMY1, SCML2, SCN3A, SCN4A, SCN5A, SCN7A, SCN8A, SCNN1D, SCRT1, SDF2L1, SEC16B, SEMA3A, SEMA4F, SERPINA5, SFI1, SFRP2, SHISAL1, SHOX2, SIDT1, SIM1, SIX2, SKOR2, SLA, SLC13A1, SLC15A2,
SLC16A12, SLC16A6, SLC18A2, SLC1A1, SLC1A7, SLC24A2, SLC25A47, SLC25A53, SLC26A1, SLC28A1, SLC2A11, SLC2A4, SLC2A5, SLC30A8, SLC35F3, SLC3A1, SLC45A1, SLC45A2, SLC47A2, SLC5A2, SLC5A8, SLC66A2, SLC68A1, SLC8A3, SLCO1A2,
SLCO5A1, SLFNL1, SLITRK5, SLX4, SMCP, SMPD3, SMYD1, SNAP91, SOHLH1, SORCS1, SORCS2, SORCS3, SOST, SOWAHB, SOX11, SOX21, SOX9, SP6, SP7, SP9, SPATA20, SPATA3, SPINK4, SPRED3, SPRYD4,
SPSB4, SRCIN1, SRXN1, ssc-miR-139-5p, ssc-miR-155-3p, ssc-miR-19b, ssc-miR-2366, ssc-miR-28-5p, ssc-miR-30c-5p, ssc-miR-365-3p, ssc-miR-545-3p, ssc-miR-92a, ST6GAL2, ST8SIA2, STEAP1, STMN2, STRA8, STRIP2, STS-2, STX1A, SULT4A1, SUSD1, SUV39H1, SYN2, SYNDIG1,
SYNDIG1L, SYNGR3, SYNPO2L, SYT9, SYTL5, TAFA3, TBATA, TBX15, TBX18, TBX19, TCEAL4, TCF15, TCF23, TCHHL1, TDRD1, TDRD12, TENM3, TEX14, TFCP2L1, TG, THEMIS, TKTL2, TLCD3B, TLL2, TMCC2,
TMEM132B, TMEM198, TMEM239, TMEM255B, TMEM40, TNFRSF18, TNIP3, TNNI1, TOMM20L, TRDN, TRHDE, TRIM15, TRIM55, TRMT9B, TSPO2, TTC24, TTC9B, TTK, TUB, UBE2U, UNC119, UNC45B, UNC80, UPB1, UPK2,
UPTI, USP35, UTF1, UTS2, VENTX, VIL1, VIPR2, VSTM2A, VSX2, VWA2, VWA5B2, WDR27, WDR87, WFDC5, WNK2, WNK3, WNT1, WNT2B, WNT4, WNT9B, XCR1, XIRP2, XKR4, XKRX, XRRA1,
YBX2, YDJC, ZAN, ZBTB26, ZC3H12B, ZDHHC15, ZFP92, ZIC3, ZKSCAN4, ZNF268, ZNF385D, ZNF536, ZNF541, ZNF648, ZNF711, ZNF831

Genes annotated directly: confidence 2, Aarhus; FAANG | confidence 0, Array (152):
SEC61G, HIPK3, AP2S1, KIF1C, PSMA2, C6orf62, HMGN3, CIMIP1, TFF3, TSPO, FLOT2, OAZ2, COX7A2, SERTAD1, RAB13, NUDC, PEF1, TMPRSS2, GLRX3, SAE1, CD14, NME2, LOC100524873, PPP1R9B, ETFB,
GLMP, MRPS34, NDUFA3, YKT6, DBNL, TOMM7, SORBS3, NDUFB6, MVP, BCAP29, COPS9, SNRPE, ETHE1, SEPTIN9, BLOC1S1, RTRAF, SARNP, S100A9, SFTA2, SELENBP1, A0A287B4H3_PIG, CSNK1G2, ATP5ME, TNS2, NEDD8,
LOC100516039, LITAF, PTGES3, PFDN6, HK1, ID1, RPL26L1, RAC2, TBCB, PPP1R14A, GNLY, RTF2, TMEM230, JUNB, LMCD1, EIF1B, RNASEK, LTBR, SDS, DAZAP1, MANF, PSMD6, AKT2, SMARCE1, SNRPC,
PCNP, NDUFS6, TNIP1, SDC1, CYB5R3, PCMT1, MAP1LC3A, PXDC1, TPT1, SPCS1, CDK2AP1, SEC61B, NR1H2, RPL27A, PTGR1, FKBP4, STIP1, NUDCD3, MRPS25, HYAL2, CAPRIN1, SSRP1, ARF3, SCAND1, RABAC1,
PSMA5, UBE2V1, PLAAT3, RBM42, GON7, RWDD1, RAMP1, UBE2B, PRX, RPS19, ATP6V1F, A0A287ATV8_PIG, ICAM3, LMNA, SELENOS, A0A5G2QKY7_PIG, PPM1G, FDPS, VTI1B, COMMD3, BOLA3, DDRGK1, SF3B6, ADI1, MIF,
TXNDC17, BUD23, HYPK, NECTIN2, USF2, NDUFS5, TMEM109, BAG1, S100A14, HEXIM1, TSTD1, SEC11C, MRPL20, CTNND1, C5orf15, FKBP3, NDUFB9, BBLN, NDUFA8, STUB1, PSMC6, CINP, TIMM8B, BUD31, NDUFB1,
LSM3, PFDN2

Genes annotated directly: confidence 1, FAANG (140):
- ADAMTS4 (ADAM metallopeptidase with thrombospondin type 1 motif 4)
- ADCY8 (adenylate cyclase 8)
- ADH1C (alcohol dehydrogenase 1C (class I), gamma polypeptide)
- ADORA2B (adenosine A2b receptor)
- ADRB2 (adrenoceptor beta 2)
- AJUBA (ajuba LIM protein)
- ALKBH1 (alkB homolog 1, histone H2A dioxygenase)
- AP1S3 (adaptor related protein complex 1 subunit sigma 3)
- APOBR (apolipoprotein B receptor)
- ARHGEF28 (Rho guanine nucleotide exchange factor 28)
- ARL5A (ADP ribosylation factor like GTPase 5A)
- ATOX1 (antioxidant 1 copper chaperone)
- AZGP1 (alpha-2-glycoprotein 1, zinc-binding)
- BCS1L (BCS1 homolog, ubiquinol-cytochrome c reductase complex chaperone)
- BORCS8 (BLOC-1 related complex subunit 8)
- BRAP (BRCA1 associated protein)
- BRF1 (BRF1 RNA polymerase III transcription initiation factor subunit)
- CACTIN (cactin, spliceosome C complex subunit)
- CALML4 (calmodulin like 4)
- CCDC32 (coiled-coil domain containing 32)
- CDC16 (cell division cycle 16)
- CPM (carboxypeptidase M)
- CPNE2 (copine 2)
- CST6 (cystatin E/M)
- CYB5R5 (cytochrome b5 reductase 5 (putative))
- DAGLB (diacylglycerol lipase beta)
- DBN1 (drebrin 1)
- DCAF5 (DDB1 and CUL4 associated factor 5)

Identifier: BTO:0000763
Parent terms: is a respiratory system
